Organism: Homo sapiens
Source: Harmonizome dataset GO Cellular Component Annotations 2015
Set type: cellular component

Genes (23):
- TRPC4AP (transient receptor potential cation channel subfamily C member 4 associated protein)
- CUL4B (cullin 4B)
- DCAF17 (DDB1 and CUL4 associated factor 17)
- DCAF7 (DDB1 and CUL4 associated factor 7)
- DDB2 (damage specific DNA binding protein 2)
- DTL (denticleless E3 ubiquitin protein ligase adapter)
- CUL4A (cullin 4A)
- DCAF4 (DDB1 and CUL4 associated factor 4)
- GLMN (glomulin)
- DCAF8 (DDB1 and CUL4 associated factor 8)
- DCAF6 (DDB1 and CUL4 associated factor 6)
- ERCC8 (ERCC excision repair 8, CSA ubiquitin ligase complex subunit)
- DCAF12 (DDB1 and CUL4 associated factor 12)
- DDB1 (damage specific DNA binding protein 1)
- DCAF10 (DDB1 and CUL4 associated factor 10)
- RBX1 (ring-box 1)
- DCAF5 (DDB1 and CUL4 associated factor 5)
- DCAF13 (DDB1 and CUL4 associated factor 13)
- CRBN (cereblon)
- DCAF16 (DDB1 and CUL4 associated factor 16)
- FBXW5 (F-box and WD repeat domain containing 5)
- CDKN1B (cyclin dependent kinase inhibitor 1B)
- DCAF11 (DDB1 and CUL4 associated factor 11)

Gene set: cul4-ring e3 ubiquitin ligase complex
A ubiquitin ligase complex in which a cullin from the Cul4 family and a RING domain protein form the catalytic core; substrate specificity is conferred by an adaptor protein. (Gene Ontology, GO_0080008)
Link: http://amigo.geneontology.org/amigo/term/GO:0080008
